# WA-OSEL

Organism: Homo sapiens
Source: Enrichr library DepMap CRISPR GeneDependency CellLines 2023
Set type: genes whose CRISPR knockout reduces the fitness of a cancer cell line
Resource: https://depmap.org/

Genes (436):
RBPJ, SRSF9, OR2T2, CNOT9, HCFC1R1, SETD1B, XXYLT1, FPGS, MEX3A, UBA5, MYB, MZF1, MRPL17, COMMD7, NDUFS2, CARS2, IPO5, QRSL1, CHKA, SLC25A10, ANKRD52, UMPS, TRMT10C, MTHFD1, PRUNE1,
CTDNEP1, OXSR1, MBTPS2, IRF4, POU2AF1, WAC, IMPDH2, CBX1, MRPL12, TXNRD1, H2AC7, LRFN1, VPS45, CNTNAP3, FOXK1, SLC25A5, ENTREP3, ZNF8, SBK2, POM121, GATAD2A, MRPS27, RNF168, SUCLA2, SSBP1,
OR2T27, NXT1, PDCD5, KIF18B, LARS2, MTA2, VTI1B, CDS2, TMEM54, ARF6, MACROH2A1, EMC4, GDI2, SYNCRIP, MED24, CRYGD, AKT2, TKT, GPI, MRPL50, MRPL14, MRPL51, DNAJB11, SNTA1, MAF1,
AKIRIN1, LIAS, DCAF8, PROCA1, SMIM7, ANKRD11, BRD1, NFKB1, SLC4A7, LLPH, ACSL4, COA6, ATP23, OR7G3, UBE2V1, SOWAHC, POLE3, GOLGA8R, C1QTNF4, MORN1, FARS2, TEN1, BATF, PARN, NCOA4,
FUCA1, GUCA2A, KLHL38, DPH2, SMARCD1, ICMT, DDA1, AQP12B, LENG8, CSTB, SLC20A1, EARS2, MRPL24, EEF1D, CDKN2AIP, GNPNAT1, SLC6A8, SEZ6, OR4C46, HADHA, CLK2, EED, ZDHHC24, HSD17B10, PKIG,
GOLGA6L6, POTEM, SDHB, NSUN4, PNKP, SPATA31A7, LTBP3, MARCHF6, CCM2L, RICTOR, CEPT1, YJEFN3, MYO9B, SKI, PIGH, CMC1, DEFB129, CACNB3, RFK, PPA2, RBM18, H2BC3, UBE2G2, NMUR1, IREB2,
LRCH4, FAF2, TM9SF4, PRCC, AK2, COG4, COX11, EHMT2, DDX39A, SEPSECS, DEPDC1, CAD, KRTAP5-3, TUFM, INS, XPR1, MRPS18B, CTRB2, ITPR1, PRKRIP1, LSM12, VPS54, RRP36, PIGU, COQ5,
NDUFAF3, RALY, PPIH, PIK3CD, CA5A, H2BC17, UQCRB, WNT1, TRMT61A, RHOA, DDIT3, UBE2J1, XRCC2, PMM2, BET1L, DCP2, MAP3K11, PFAS, PPM1D, PLTP, SLC25A38, GART, PET117, PTP4A2, ARID1A,
RBM12B, UBE2S, TRIM54, SERTAD2, COXFA4, GCSH, MRPL16, TRIM61, LEFTY1, KCTD9, MALL, EP300, HES7, E2F1, NISCH, RCOR2, MRPL2, NDUFA13, KRTCAP2, TP73, H3C11, CTAGE9, DPY19L2, SLC16A5, PPCDC,
MRPS30, VPS52, CHCHD3, ZNF143, PI4KB, MRPS6, MGAT2, KIAA1143, ATP5MC1, CEND1, RGP1, GNB1, EPOP, FAHD2B, ATP1B3, FBXO11, CCND2, PPP4R3A, AP1M1, MDH2, BAP1, TRIM28, TRMT6, TUBE1, CORO1A,
DLST, MANF, PDSS1, PSMF1, WDTC1, MICOS10, MROH6, GFM2, NMNAT1, UTP14A, DOCK2, PHF12, SDHA, DNMT3B, C9orf78, BLTP2, COX5B, LRP8, XCL1, BPIFA3, AARS2, MDM4, ATF1, MUS81, TECR,
YEATS2, RAB10, TMEM230, DPM2, CENPP, GFM1, MIOS, COX4I2, ITSN2, SLC33A1, PPP6C, MYBL2, GSDMD, PAX5, SINHCAF, P2RX2, ZC3H10, H3-5, C17orf58, CADM4, PSMD9, MEF2C, RANBP1, PIK3R1, SSC4D,
TWNK, TFAP4, TEKT2, TNFRSF8, BRD2, OR4D9, PRORP, RPP25L, MRPS9, ARMC10, NAMPT, DHODH, USP17L10, TMEM276, TAF5L, RAB6A, MRPL20, MPV17L2, SCRN2, RPUSD4, GLB1, STN1, FANCI, ARID2, MRPS25,
DPM1, KDM8, SELENOT, TAF6L, LRWD1, IFITM2, PGM3, DROSHA, BSN, ADPRH, WDR48, INHBE, MDM2, PRAMEF18, CYC1, MYT1L, ATP2B4, ZFAND5, C2CD4D, TADA1, DLD, ATIC, CUL2, C16orf86, STRIP1,
MRPS28, AGO2, CACYBP, TM7SF2, MBNL1, SPEF1, OR8B12, COX6B1, PTPRF, FBLIM1, LGALS9, PPM1G, PTCD1, SIX1, SETD5, CDK6, CASTOR2, MED19, DNAL4, CSDC2, WASHC2C, SIGLEC11, SOCS5, UFM1, OR1E2,
SEPHS2, IPPK, UGP2, EBF1, TSFM, NRBF2, SH3GL1, API5, MMGT1, ZNF479, HERPUD1, LRRC37A3, METTL23, FES, ASIP, UXS1, SP1, UCN, RELA, MEIS3, CD19, TYRO3, POLR1G, YPEL3, CCNC,
RTN3, IRF2, PRRC2A, RARS2, RILP, KRTAP10-9, IDH3A, CLDN6, TAF1D, TMEM39B, MZB1, TBL1XR1, RSRC2, ECHDC2, DAXX, STX4, INTS14, CWC25, PDCD6, XKR7, FOXM1, SRM, SLX9, TWF2, H4C1,
PLEKHM1, CREBBP, IKBKB, ZBTB12, ZP3, BSG, LYPLA2, RRAGD, CARM1, DUXA, BRIP1
